# PMC6064624-13046 2018 842 MOESM3 ESM.xls-TM 36H Vs 0H 2 Fold Up genes-Unnamed 9

Organism: Homo sapiens
Source: Enrichr library Rummagene signatures
Set type: gene sets mined from supplementary tables of open-access papers
Resource: https://rummagene.com/

Labelled up (1087):
PTPRH ZCCHC7 MITF GPD1 ZNF582 ZXDB KLHL18 OR51G1 ATF4 KCNJ18 OR7A17 ANKRD22 PARP11 KRTAP5-7 CRADD GLI1 LAPTM5 PSG8 MYRF PRKAB2 ARHGAP9 OR3A3 OSTC HRK SEMA3D
HRG NOG PLG NIPAL2 ZBTB47 PFN4 SCRG1 TLK1 SPRR2G TLR5 KIF1A CACNG4 FAM171A1 FOXD4L1 OTUD1 DDIT3 KLK1 PRSS1 AMY1A TMEM35A DNAJC10 GJA8 TPP1 SEC24D BEST1
MEX3B DDR2 OS9 HHIPL1 AQP2 COL4A1 PKP2 AGR2 HERPUD1 SLITRK2 TMOD2 SPINT2 CLCNKA MAGEB4 TLE2 NAT1 SERPINA1 ADAMTS1 DOCK6 HLA-DQA1 GPC2 HEYL NFATC4 ANKRD29 EGFL8
CCDC191 TSPAN8 OR5V1 CREG1 TMEM61 SEMA3C ABCC8 TRARG1 TREML2 FKBP10 GOLT1B CNST DNAJB11 APOD LTB4R PDIA6 LYL1 PDIA3 ZNF469 KCNE1 ULBP1 KCNV2 MIA3 ST6GALNAC2 TSPYL2
RERG PRSS16 CTNNA2 GDAP1L1 RAB40A EEF2KMT TAS2R40 PBLD EPHB6 RAB2B BTG1 SERPINA6 TSHB HIC1 NUCB2 ADTRP SSR4 LMBRD2 PTX3 PCK2 NLRP1 CD8A CYP3A43 IFNA10 ANO2
HTRA3 NMRK1 EPN3 AZGP1 PMAIP1 HNF4A HKDC1 ASS1 PON3 FAM161B CD96 OR5AP2 MCFD2 NTSR1 CNR2 TP53I11 GNG13 SPRY4 FAM86B2 ACRBP RNASE4 DNAJB9 MRPS30 CALCOCO1 SLC6A16
PNRC1 SIX6 COL26A1 EXOSC6 RAB28 FRAS1 KIF9 SMR3A KLF8 ANXA2P2 AFF4 PARM1 CD6 FBXO40 TOGARAM1 DTNB AMIGO2 MYO1F CASQ1 CACNA2D1 ERBB3 FKBP11 SMYD1 ITIH4 EPHX2
SH3BGR ASGR1 CGB2 NR5A2 AMY1B SLC17A3 MATN4 ALG2 LOXL4 SYT11 GTF2IRD2B BBOF1 PLPP5 MIS12 LGALS9B RAX CSTA CRYGA KRTAP5-10 ERP44 FGFBP1 TRIM69 CEP104 GRIK2 CPNE6
KMO TAGLN3 TAS2R20 TRIB3 UGGT2 TMEM47 RAPGEF4 FOXA2 PPP1R3F GDPD1 SLC22A15 PCDHGB4 UCN KLF4 ZSWIM5 NPHS2 F11 SLC17A7 EGR2 MAP1LC3B MSX1 LRP10 CD5 LMO2 PLXNB3
CYTL1 CALCOCO2 MAP7 HBEGF PHGDH TNFRSF10B NYX APOF IL18BP SESN2 CDK2AP2 CDH10 EIF2AK3 LPAR5 SLC2A10 MIA2 ZSCAN18 IGFBP1 GRB7 CLEC10A CTAGE4 IDUA ZDHHC11B UGT2A1 CEBPG
LRRC31 KCNK3 TSPAN32 LGALS7B CAPN13 ECM2 CST5 LGALS9C BHLHA15 ELMOD1 KRT13 GDF2 HRH1 PRDM5 ASF1A PDIA2 SLC22A4 OR11A1 ATF3 CHMP1B PGA4 SLCO1B7 JAG1 TMED2 RPS6KA2
AREG ANKRD11 RAMP1 KRTAP4-7 CCL3L1 ADARB2 SLC30A2 SERP1 TMED7 GAD1 RNF13 CACNB3 PRSS36 BCL2L11 TBX3 GPR31 MMP11 GABRP SARAF SLC35B1 VWA7 PHLDA1 SCRN3 MAFF FAM110D
DMRTB1 UPK1A GTPBP2 PKLR OGT INSL3 ATP13A1 EDEM1 BIRC3 RABIF PLAAT1 USH1C RRH CTAGE9 TLE6 IFNA21 TMEM38A EDIL3 WDR45 CTSO BEX1 SYTL1 COL15A1 TAAR2 SCG3
OVGP1 ZCCHC24 ROBO3 CSHL1 GLRX2 ERO1B CTAGE15 LAMB3 NANOGP1 HAND1 TRIM9 ZDHHC11 POU6F2 MPEG1 P4HB RPL28 F8 PSAT1 IFNA16 ALDH5A1 CYP3A5 ZC3H7B PLD3 EGR3 PDGFB
ABCA7 ZBTB46 CDKN2A C5AR2 GPR15 SLC26A7 CLCNKB SYVN1 CFAP263 CD101 KCNG1 ARMC2 SCG5 TMEM8B TCEA2 SLCO1B1 FN3K DRP2 NLRC5 ST3GAL3 KCNE5 OR8U9 DOK1 CGA SPDYA
PSG4 ISM2 SLC39A3 NR4A2 IL2RB TP53 TBL1Y EPPK1 OR5P2 ERAP1 OR2A4 TAS2R30 PCNX2 PCDHGC5 CSH1 SLC2A5 LRRC73 PTGER1 IFNA7 SLC29A3 ESYT1 SPATA22 PRSS2 KLK5 PYCR1
SLPI TNFRSF10D TIAM1 SCN3B GAS2 ERMAP FFAR4 RASD2 STAR SYNE1 ZKSCAN5 CISH CTAGE6 PRDM12 TGM2 MBOAT7 FMN2 CHRNA1 NME5 TNS1 MORC4 PYGB ADPRM TMEM41B NAV1
DNAJC3 INSIG2 TAS2R19 GRIN2A TTC17 FASLG IFNA4 ITIH5 ARHGAP8 LARP1B SECTM1 MACROH2A2 COX4I2 GOT1 ANKS6 APLF EVC NPY NOS1 TAS2R13 HCAR3 ATOH7 LAMB2 RALGDS GCC1
ANKRA2 TIMP1 IZUMO4 NT5E HOXD3 OR3A1 SERPINB8 CEACAM5 HCLS1 TMPRSS4 CRBN FGFR1 UNC93A LAIR1 DTX1 OPN1MW3 KRTAP4-6 EMX1 PTPRN LRAT ATP6V1G2 SLC1A5 IFNA5 AMT CRHR2
KCNJ12 UNC13A NAT2 VIT NANOG IL20RB IDH1 NLRP3 OR8D2 NKX2-3 WDR19 COMP S1PR3 PGA3 HCK KIF21B TAS2R33 OR1D5 SLC8A3 DMRTA1 PATJ CEBPB PRDX3 CACNG8 FUT7
TBXAS1 KLHL3 LRRC2 FOXA3 CACNA2D4 KLHDC1 CROCC ATL1 PTPDC1 ERBB2 ASGR2 PPIB LZTFL1 PSPH TLL1 TRPV1 MASP2 IFNA17 WFS1 CXCL2 CNNM2 TOR2A CA13 WNK4 GRID2
GADD45A BBS1 CEACAM1 HYOU1 HOXB9 EGR1 AKAP6 NOX1 PSG7 MYF6 PSG3 PGA5 OR8U1 KIAA1614 CTAGE8 SIL1 DUSP5 CAMTA2 MYO16 PSG1 MICAL2 IL6ST DIO2 ADAM21 HRC
MAGEB1 SPACA9 IL17RD PLAT BOK CGB7 LAMA4 RGCC FAM135A VPREB3 GIMAP6 SLC13A3 FOXD4L3 SELENOS SUMF2 WNT10A TAS2R31 HSD17B6 ZMYND12 ZNF711 GPT2 THPO PAX8 UFM1 PRIMA1
AFAP1L2 ARMC12 NXF3 CRELD1 FGFR2 LAD1 TAS2R46 OR2A7 POLR1B GJB3 LIMD1 RNF125 TTYH1 IQSEC1 ANGPTL4 FOXD4L6 CBS CTH SVEP1 GPLD1 SERPINB7 CASP14 NSG2 QPCTL PANX3
UNC5C MROH7 HDGFL1 SEC61A1 TMEM50B CLCF1 TFF3 DDIT4 SEC63 DLGAP1 ARC YIPF7 TTLL3 TAS2R36 L3MBTL2 TTLL1 LNX1 SSR1 MUC3A COL19A1 CTRC PALD1 HFE KLF5 ADNP
ZXDC UBXN10 TNFRSF10C FNDC3B BCAN KIRREL3 FBXO17 SEL1L ICAM5 LAMA1 SLC6A15 BDNF NANOGP8 TBC1D8 BCL11A BMP7 DNAH7 DLX2 GRM5 FAM86B1 BCL2L14 LATS1 MXD4 ABCG1 GPR45
TNFRSF18 CD163 P4HA1 NOXA1 SPRR2D ARHGAP25 IL12A KLHL2 FGFRL1 PMEPA1 BSN CDH19 PRDM11 CRIP1 SLC30A4 ST8SIA2 SGPP1 MMP1 MMP19 IER3 TAC3 SLC7A1 CDC42EP5 MTHFD2 DDRGK1
ADAMTS9 TNFRSF10A OPN1MW2 CDC42EP3 MAP1LC3B2 PDE5A SMOX CDC42EP1 NEB RHOF FST IFNA1 ZNF189 CACNG5 WNT1 P4HA2 PGC HOXB8 C4BPA DUOX2 FLT1 CDK5R2 CLIC4 CGB3 CTNNA3
JDP2 VGLL4 ACTL7A KIAA0513 AIRE KCTD20 ALS2CL FICD PRAF2 DMAC1 SLC17A2 AHSP VEGFA ZNF606 OSCAR NEU4 TUBE1 SLC20A1 FUT1 OR2B6 ARHGEF2 RPL3L BACH1 MAPK8IP1 HSPA13
EDA2R KRT16 SLC1A4 P2RX1 ELOVL4 MIB2 SDS ERLEC1 TMED7-TICAM2 RELB ANTXR2 DCST2 HAPLN1 TREH FSTL5 RNF41 TNP2 DDOST GPR34 RIMS4 SPRR2B LMO4 FARP2 CFAP91 PRSS3P2
DERL2 FAM117B SLITRK6 NR0B2 GTF2IRD2 IFT140 RASGRP4 CLGN KRTAP4-11 FOXD4L4 SLC7A11 AMY1C GPRC5D RPL22 CD93 RAB40B COL24A1 LGALS7 SPTBN4 CTAGE1 IL12RB1 ADGRB1 CLIP3 ZNF488 CCL3
POPDC2 ANO9 MSC TSC22D2 TAT PLA2G4D OR7A10 FGF4 PDE4DIP GPR173 GADD45G HDAC9 RIPPLY3 KIAA1755 ZBTB33 CCN2 TMPRSS13 AQP1 CGB8 KCNK9 AMY2A DHDH XPOT LTK BSPRY
OR5L2 ASNS AVIL MAP3K7CL NOX4 ISLR ALOX15 TBC1D32 ZFAND4 GH2 KRTAP4-12 CNIH2 MAPK8 EGR4 IL19 CCL3L3 SMIM11 SRGAP2 CADM2 PDIA4 CALR STT3A DNAJC6 FLRT2 XIRP2
SDF2L1 ZXDA PDGFA PEX6 OPN1LW OR10J1 SYNGR1 PRSS3 PREPL FSCN2 TICAM2 SPATS1 PGM3 TSPEAR SLCO1B3 SPRY3 IL11 TRIB1 H6PD CEACAM7 SLC9A9 TBL1X F5 AREL1 SSR3
ALDH4A1 TEX15 PRPH KCNK15 ASB16 CYBA OR1D2 IGFBP3 TFE3 CSPG4 LY6G5C MTCL2 NEK3 TGFA ROBO4 F7 CCPG1 IFNA13 DUSP8 CEACAM19 HAP1 NEURL2 WFDC9 STK38L KRTAP5-8
SCN9A ANXA2 MYBL1 RSRP1 RHOV ERRFI1 SLC16A9 ALDOB NAV2 SETD7 MUC3B SPN CD55 SLC38A2 TAS2R50 IFNA14 PPM1M CEACAM6 SBK1 DLG3 HSD17B12 SERP2 IFNA8 MCF2L IFNA6
TPT1P8 KCTD16 BEX2 CEBPA MAGEB2 GFPT1 OR1D4 FYRD1 PAPSS2 LCN8 LIF COL13A1 MIOX IL1RN PTGS2 TPT1 MCL1 RAB40AL CGB5 TSLP KLK6 SPRR2F SOCS2 CDH15 IL21R
KRTAP5-4 YIPF6 SEC61A2 FOXD4L5 LMAN1 THBS2 CORIN YIPF5 NPY1R INHA EPHX1 LHB CXCL3 TMEM39A TCEA1 LARP6 IDNK KRTAP5-2 TAS2R43 PPP1R15A ASIC2 METTL27 ESAM LOXL3 EFEMP2
COL6A2 IL24 RSPH9 SULT4A1 IFT27 ARHGEF6 XBP1 SPRN DERL3 CXCL1 GH1 PRDM8 RWDD2A SEMA6C SLC3A2 MMP2 IFNA2 RCAN1 LCORL ISG20 RFC1 OR5A1 TESMIN ULBP2 MT3
OR5L1 TAS2R45 EVPL ABI3BP AHI1 EAF1 GDF15 SLC23A3 PSG9 GPR119 ULBP3 RPL24 ESM1 SOFU1 FAM3B TXNIP WARS1 LAIR2 AGMAT CYP4V2 SLC31A1 AQP6 SPRR2A ARAP2 RPS6KL1
ST7L HNF1B CST3 LURAP1L HAMP ARID1B CANX MANF GPX2 AMY2B CSH2 SLC33A1 GPR155 GLRB INHBE CNTN4 LGALS9 PABPC1L NIBAN3 BIK LOX IAPP COX6A1 PTGIR MINPP1
CACNA1B ADAM8 WNT9B GOLT1A FTH1 CRCT1 ANKRD42 CHRNB2 BCL7A RFTN2 ARPP21 CAPN9 SRXN1 CD300E CRMP1 LY6G6F AFMID PSG6 SPRR2E CCL18 PELI1 TMEM52 HCAR2 ZCWPW1 IRAK4
RNF149 ALAS2 ALDH1L2 TRAF1 SNX20 RDH5 NDRG1 HLA-DQA2 TMEM200A CATSPER4 CSRNP1 DMD AXDND1 ARRDC4 ANGPTL1 ATG13 GAL TAGAP RPL23 IL1RAPL2 DKK3 CGB1 PRPF18 IFRD1 AZI2
HSPA5 SH3YL1 PALM CACNB2 P2RY13 SERPIND1 MMP28 SELENOP OPN1MW NRP1 GPHA2 FOXD4

Study: PMC6064624
